penile disease
Danio rerio, Alliance of Genome Resources disease annotations

Pathological processes involving the PENIS or its component tissues.

Identifier: DOID:1529
Synonyms: penile diseases; penis disease; penis diseases
Parent terms: is a male reproductive system disease
Child terms with annotated genes: hypospadias (28); anogenital venereal wart (32); Penile Neoplasms (3); priapism (4)
Evidence codes: IEA electronic annotation

Associated genes (1):
- birc2 (baculoviral IAP repeat containing 2): marker via orthology, IEA based on BIRC2 (Hsa), BIRC3 (Hsa)

Further genes annotated to more specific terms (67):
ptpn11b, fgf8a, tnfb, gstm.1, tlr8b, hsd3b2, ccl20b, ifnphi3, f13a1b, ar, tlr4ba, ifnphi2, hoxa13b, foxp3a, il12ba, fgf8b, trim9, fosab, srd5a2a, ccl20l, gstm.2, tnfa, gstt1b, cd28, fgf10b,
esr2a, ptpn6, bcl2a, fosaa, hoxd13a, tlr3, esr2b, fgfr2, tnfrsf18, myd88, tlr9, smad3b, tlr7, ccl20a.3, ptges, fgf10a, il6, il4, cyp1a, serpinf1, ccnd1, smad3a, srd5a2b, mid1, hoxa13a,
il10, tlr2, foxp3b, il21, kctd1, f13a1a.1, zeb1b, tgfb1b, tgfb1a, il12bb, ccl20a.4, top2a, gstt1a, mdm2, ptpn11a, gli3, tlr8a
